Transcription factor: NEUROG2 (neurogenin 2)
Species: Homo sapiens
Database: ChEA3 tissue library, hematopoietic
Content: genes co-expressed with the factor in samples of this tissue

Co-expressed genes (300):
EQTN, GHRH, ZNF584, CHAD, ADORA2B, SEMA4A, VN2R17P, FBXL17, RPL39P6, PTS, GLI1, RP11-615J4.4, KRT18P16, CLNK, POC1B-GALNT4, SEZ6L, RP11-336N8.1, ACY3, NUS1, RP11-734C14.2, CTD-2021K4.1, COX18, PIP4K2A, WASHC5, NOP2,
CYP4F32P, CYP4F25P, RNF6, KATNBL1, SNRPD2P1, APEX2, SERTAD3, MCUR1, MAP3K1, DDOST, CYP4F60P, SLC41A2, CCR6, GOLGA6L9, WWOX, SLC39A14, METTL1, NUDT11, PRR4, MAK, CD180, PRKCE, IDH3A, ACVR2A, ELAPOR2,
DNAJC25, CHMP3, RORC, DENND4A, SNAPIN, PRAG1, FHIP1B, OSR1, MSRB2, B3GALNT1P1, ZNF77, GABRA6, TMEM218, ZNF426, GAPT, MARK3, TMEM115, RP11-468E2.4, SIN3A, IGSF11, SKIC8, ELF1, OR4K3, SEMA4D, THAP11,
SCAI, ITGAX, TOX4, AHR, AC091813.2, CFTRP1, CICP1, OR6J1, LYZL1, ZNF700, ATP13A5, RP11-1152B5.1, RRAGA, GTF3AP6, NRN1L, HMGA1P5, LCE6A, AC130464.1, FTLP17, CCT6P4, OR2AS1P, OR5BB1P, MTND6P15, ATP6AP2, RP11-490H24.5,
RP11-294C11.1, RP11-436P7.2, IQGAP2, ATP10A, RP11-702L6.1, AC012075.1, PLD1, RP11-483E23.3, ATAD1, SAMHD1, MRPS10, RP11-1017G21.3, EBLN2, LHFPL7, RPS3AP54, IFT43, VN1R53P, CGREF1, EIF4E2P2, CABIN1, LGI3, ARL5A, RP11-451O13.1, GDF5-AS1, C2orf92,
ZFP92, SEC22C, AC007383.6, RP11-301G19.2, SHLD2P1, CLEC4A, ZP2, HSD3B2, SLC38A8, NEK11, RMND5A, DPYSL2, KRT18, RP5-1136G2.1, TMCO5B, PURB, RP11-308D16.2, C1orf94, YIF1A, MMP21, RP11-887P2.3, PARGP1, ZNF649, RP1, MTA3,
SLC7A4, RP5-1108M17.5, RP11-618K16.4, DRD5P1, PI4KAP1, CREB5, HERC3, NUS1P2, TMEM126B, ABC7-42404400C24.1, GPR149, SPCS2P1, RP11-305M3.2, EIF4A3, GON7, LINC00431, KCNU1, TCEA1P3, MEF2C, MAN1A1, RP11-293I14.2, EYA3, ITPA, FTH1P23, FAM117B,
RP11-415K20.1, RNF113A, RP11-395C3.1, RP11-506B6.7, GPR146, ADGRA3, RP11-123C21.2, DRD1, RTBDN, MYOZ2, STIM2, KRT18P11, SFTPC, ZNF573, PINX1, FDPSP1, EPB41L3, AGL, EXOC3L4, KLHL27, EMC10, PDPK2P, GFAP, PRMT3, RCAN1,
ANKRD23, TAS2R12P, GPR63, PDCL3P3, TIMM9, TMEM161BP1, PDCD2, SYT2, CTD-2014B16.2, RP11-458F8.3, TMEM147, ADAM19, JRKL, TPI1P3, USE1, SDHAF2, H2BC19P, SLC25A6P2, FAM153B, LLNLR-285B5.1, RP11-403P14.1, CFL1P1, NRL, ZNF807P, FGF19,
RPSA, ATAD3B, HSPB9, GFM1, DUX4L16, CA11, ZNF835, RP5-1198O20.5, ADRM1, BIRC2, KLHL33, CD53, PON2, WDR46, S100Z, ZNF500, AC005014.5, AC105402.2, RP3-393P12.1, GPX6, ADAT1, AOC1, PSMD11, HHLA1, AL590235.1,
CEBPZ, BTF3P4, TXNP3, PMP2, DAPP1, FBXO31, RP11-466F5.6, RP11-567M21.3, RGR, RELA, AC144530.1, TXNP1, PPP1R11, KHDRBS2, ADH1C, PHF20, RP11-674I16.1, PRDM16, ARF5, RP11-104C4.6, PRH1, SRP9P1, PKIA, NOL4, ACP7,
VKORC1, TNFAIP8, CLDND1, ZNF652, RP11-49C9.2, ODR4, INMT-MINDY4, RPSAP40, PPIAL4D, CTPS1, RP11-344P13.3, CTD-2666L21.3, UQCRB, ARF6, AXDND1, CXCR3, TP53AIP1, GIT1, HERPUD2, TARBP1, COPS4, MYO10, RNF180, BIN2P2, RP11-286N22.8
